# Synthesis of dolichyl-phosphate

Organism: Rattus norvegicus
Source: Reactome, Enrichment Map gene sets
Note: members projected from human orthologs

Genes (7):
- Dolpp1 (dolichyldiphosphatase 1)
- Mvd (mevalonate diphosphate decarboxylase)
- Dolk (dolichol kinase)
- Srd5a3 (steroid 5 alpha-reductase 3)
- Dhdds (dehydrodolichyl diphosphate synthase subunit)
- Dhrsx (dehydrogenase/reductase X-linked)
- Nus1 (NUS1 dehydrodolichyl diphosphate synthase subunit)

Identifier: 10184907
